GO term: autophagosome maturation
Species: Dictyostelium discoideum
Database: Gene Ontology annotations
Description: Removal of PI3P and Atg8/LC3 after the closure of the phagophore and before the fusion with the endosome/lysosome (e.g. mammals and insects) or vacuole (yeast), and that very likely destabilizes other Atg proteins and thus enables their efficient dissociation and recycling.
Identifier: GO:0097352
Synonyms: autophagic vacuole fusion; autophagic vacuole maturation
Parent terms: is a protein-containing complex disassembly; part of macroautophagy
Aspect: biological process
Evidence codes: IBA biological aspect of ancestor; IMP mutant phenotype

Genes annotated directly (7):
- atg12 (autophagy protein 12): involved in, IMP PMID:30669443; IBA
- atg8 (autophagy protein 8): acts upstream of or within, IMP PMID:28413119 | involved in, IBA
- DDB_G0282241 (hypothetical protein): involved in, IBA
- prpf4B (DYRK family protein kinase): acts upstream of or within, IMP PMID:40531620
- DDB_G0282215 (AAA ATPase domain-containing protein): involved in, IBA
- tipD (autophagy protein 16): involved in, IMP PMID:25878144
- DDB_G0290491 (MAP1-LC3 domain-containing protein): acts upstream of or within, IMP PMID:28413119 | involved in, IBA
